Organism: Saccharomyces cerevisiae S288C
Source: Alliance of Genome Resources disease annotations
Evidence codes: IEA electronic annotation

Associated genes (2):
- AVT1 (Avt1p): implicated via orthology, IEA based on SLC32A1 (Hsa)
- CCH1 (calcium channel protein CCH1): implicated via orthology, IEA based on SCN1A (Hsa), para (Dme)

Further genes annotated to more specific terms (1):
SSO1

Disease: generalized epilepsy with febrile seizures plus
An generalized epilepsy that is characterized by febrile seizures often with accessory afebrile generalized tonic-clonic seizures with childhood onset.
Identifier: DOID:0060170
Synonyms: GEFS+
Parent terms: is a Febrile Seizures; is a Idiopathic Generalized Epilepsy
Child terms with annotated genes: generalized epilepsy with febrile seizures plus 2 (1); generalized epilepsy with febrile seizures plus 9 (1)
